nucleolar chromatin organization
Homo sapiens, Harmonizome dataset GO Biological Process Annotations 2023

Link: http://amigo.geneontology.org/amigo/term/GO_1990700
Set type: biological process
Association: gene-biological process associations from curated gene annotations
Measurement: association by literature curation

Genes (8):
SIRT2, SMARCA5, BEND3, BAZ2A, DDX11, RRP8, SIRT1, SUV39H1
